Histone acetyltransferase KAT6B (KAT6B)
Therapeutic Target Database, literature-reported target

Gene: KAT6B
Synonyms: KAT6B
Class: Acyltransferase
EC number: EC 2.3.1.48
Function: Functions as histone acetyltransferase and regulates transcription via chromatin remodeling. Acetylates all four core histones in nucleosomes. Histone acetylation gives an epigenetic tag for transcriptional activation. Mediates cAMP-gene regulation by binding specifically to phosphorylated CREB protein. Mediates acetylation of histone H3 at 'Lys-122' (H3K122ac), a modification that localizes at the surface of the histone octamer and stimulates transcription, possibly by promoting nucleosome instability. Mediates acetylation of histone H3 at 'Lys-27' (H3K27ac). Also functions as acetyltransferase for nonhistone targets. Acetylates 'Lys-131' of ALX1 and acts as its coactivator in the presence of CREBBP. Acetylates SIRT2 and is proposed to indirectly increase the transcriptional activity of TP53 through acetylation and subsequent attenuation ofSIRT2 deacetylase function. Acetylates HDAC1 leading to its inactivation and modulation of transcription. Acts as a TFAP2A-mediated transcriptional coactivator in presence of CITED2. Plays a role as a coactivator of NEUROD1-dependent transcription of the secretin and p21 genes and controls terminal differentiation of cells in the intestinal epithelium. Promotes cardiac myocyte enlargement. Can also mediate transcriptional repression. Binds to and may be involved in the transforming capacity of the adenovirus E1A protein. In case of HIV-1 infection, it is recruited by the viral protein Tat. Regulates Tat's transactivating activity and may help inducing chromatin remodeling of proviral genes. Acetylates FOXO1 and enhances its transcriptional activity. Acetylates BCL6 wich disrupts its ability to recruit histone deacetylases and hinders its transcriptional repressor activity. Participates in CLOCK or NPAS2-regulated rhythmic gene transcription; exhibits a circadian association with CLOCKor NPAS2, correlating with increase in PER1/2 mRNA and histone H3 acetylation on the PER1/2 promoter. Acetylates MTA1 at 'Lys-626' which is essential for its transcriptional coactivator activity (PubMed:10733570, PubMed:11430825, PubMed:11701890, PubMed:12402037, PubMed:12586840, PubMed:12929931, PubMed:14645221, PubMed:15186775, PubMed:15890677, PubMed:16617102, PubMed:16762839, PubMed:18722353,PubMed:18995842, PubMed:23415232, PubMed:23911289, PubMed:23934153, PubMed:8945521). Acetylates XBP1 isoform 2; acetylation increases protein stability of XBP1 isoform 2 and enhances its transcriptional activity.

Drugs by highest clinical status
Investigative: C646 (inhibitor); MG149 (inhibitor); garcinol (inhibitor); SGC-CBP30 (inhibitor); anacardic acid (inhibitor); I-CBP112 (inhibitor)
